# MAFK CH12.LX mm9

Organism: Mus musculus
Source: Enrichr library ENCODE TF ChIP-seq 2015
Set type: target genes near binding peaks of a transcription factor in ChIP experiments
Resource: http://genome.ucsc.edu/ENCODE/downloads.html

Genes (1998):
Scarletltr Itch Ola1 P4ha3 Fgl2 Lpin1 Sh3bgrl2 Rasgrp4 Ifit1bl2 Clec12a Batf3 Eif5a Tnpo1 Csdc2 Ago3 Tmc1 Man2a1 Xrcc5 Nfkbiz Naga Socs3 Cep164 2900097C17RIK Snx14 Lrp1b
Qser1 Ripor3 1600020E01Rik Spag11a Far1 A530006G24Rik 5830418P13Rik G3bp1 Ptk2 Tia1 Wdr62 Psd4 Tmem45a Zfand3 Gm6644 BB557941 Mrps34 Plac1 Cysltr1 Cbx8 Lrrc74b Rab39a Hspb6 Treml4 Gtf2ird2
Tigit Kif18b Ankrd24 S1pr1 Apba1 Mad2l1bp Il4i1 2310001H17Rik 2810471M01Rik Snx20 Rbbp7 Or52b3 Recql5 Or7g29 Tas2r126 Eml3 Vmn1r33 4931440P22Rik Ly96 Axin1 Ccl12 Mbp Phldb3 Blmh Atf6
Cracdl Runx1 Slc72a1 Scaf11 Frs3 Bend6 Dync2li1 Neil3 Rtn3 Tsc2 Pex3 Ddx51 Ccl22 Hacd4 Gm15412 4933432I03Rik Selplg Zfp428 Tspan32 Khdrbs1 Pofut4 Dgcr6 Btbd9 Adk Cep72
Tmem33 Gcat Nup210l Zfp945 Eci2 Kat2b Utp3 Mmp9 Top6bl Gm15760 Gng2 Ddx11 Zfp696 Ypel3 Maff Dnajb14 Prkcd Kcnh3 Ube2i Macir Atpaf1 Gm14326 Ccl1 Tbp Ranbp9
Gimap9 Pim2 Tfec Pcgf5 Ctu2 Synpo Mir199a-2 Ahsa1 Hagh Uhrf1 Mdc1 Zfta Rad23a Pds5a Hoxa9 Cercam Camk2d H2bc13 Srgn A530088E08Rik Got2 Tomm6 Ptafr Glod4 Rbm28
Nostrin Gng3 Reep2 Nemp2 Fndc4 Cnot2 Fam98a Ggn Parp2 Pacrg Atg16l2 1700003M07Rik Ddx3x Zwint Rubcnl 4930558J18Rik Casp4 Snora5c Pfn1 Trem1 Robo3 Mettl8 Ift43 Mir5130 Armc5
Tmc7 S100a11 Mmp13 Rhbdd3 Psmd1 Katnbl1 Pyurf Tmem242 Mir214 Mir467f Tm2d2 Ccnq Gm17762 Serpinb9 Slc37a3 Nol9 Bax Vps4b Cryzl1 Etv1 Aldh6a1 4930428O21Rik C1qb Elovl1 Mmadhc
A230072C01Rik Tfrc Alg2 Ei24 Trib3 Iars2 Tnrc6a Ctdnep1 Mir25 4930547E14Rik Rabep1 Ppil4 Zfp324 Slc25a40 Lin52 Sdc4 Mir132 Nrep Timm50 Nol11 Senp8 Tmem179b Chchd1 Prdx1 Treml2
Zfp783 1700086O06Rik Lyrm7 D17H6S53E Vps51 Mblac2 Mdm2 Ly86 Gm21057 Gbp2b Rcsd1 Krt25 Wnt10b Htr3b Zfat Myo1d Tasl Slc16a6 Gk Slc43a2 Sval3 Eif1ad Cept1 Rpph1 Gm14137
Vps13a Leng8 Dnai4 Pgpep1l Morc1 Morrbid Napa Lyg1 Arid1b 2900005J15Rik Rab31 Atmin Tsc22d4 Slc7a7 Gm2518 Poglut2 Kif23 Gje1 Stat3 Nolc1 Kynu Setdb2 BC035044 Ms4a7 Nap1l2
2310002L09Rik Vrk1 Acss2 Slc17a9 Ifi204 Snord71 4833417C18Rik 4930548G14Rik Trp53i13 Tm2d3 Bcr Tmx2 Irf7 Adnp2 Ccr10 Ccr9 Maged1 2310010J17Rik Tle6 Mettl26 Lamp2 Nrxn3 2210408F21Rik Socs5 Trp53inp2 Ocrl
Ftsj3 Rom1 Bmpr1b Gadd45b Tfap4 Rpl39l Bco2 Tmem42 Ankk1 Efna2 Park7 Mettl21a Casp1 Ercc4 H2bc18 Pelp1 Atad5 Rassf2 Pdgfa Platr7 Pik3r6 Sufu Wtap Mir5113 Smim3
Mrc1 Ttll4 Ccng2 Whamm Arl11 Cfap206 Lcp1 Gprasp1 Cd28 Sap30bp Fnip1 Vipas39 Bet1 Slc35f2 Zer1 Rps4x D030047H15Rik Cad Cdk13 Ang2 Amigo3 D030040B21Rik Cltc Clcc1 Hsp90b1
Sqstm1 Ifna4 Zfp384 Ubxn10 C030037D09Rik Akr1c13 Lin54 Mir704 Acsm1 Snora43 Mir468 2900060B14Rik Gpr157 Rlbp1 Il2rg Acot9 Hmgxb3 Rhot2 Clec1a Rmi2 Me1 Tcf12 Nras Tapbp 4930444M15Rik Ppp1r16b
Coa3 Eps15l1 Atp6v0c 4930405A21Rik Parp9 Wwtr1 Nckap1 A330041J22Rik Btaf1 Ywhag Olfm2 Tank Ppm1m Tap1 Rapgef6 Tubb2a Slc25a51 Sp110 Bmx Slfn3 Uck2 Zfp799 Mthfd1l Mier1 Wdfy4
Dynll1 Rcbtb1 Ube2k Ccdc134 Foxo3 9030404E10Rik Pkd1 Tbl1xr1 Atl3 Trim35 Atp6v0e Slc26a1 Igbp1 Dram2 Ctbp1 Erich1 Amz2 H2bc21 Slc25a28 Ptpra Sod1 Frmd6 Pold3 H2-DMa Tma16
Enpp1 Vapa Itga4 Tmem123 Bcdin3d Arel1 Smkr1-ps Npm3-ps1 Cxcr5 Arrb2 Sostdc1 Mreg Snord67 Zfp971 Sirpa Dpagt1 Gpr18 Kmo Maip1 Heg1 Cd70 Entr1 Stbd1 Slc18a1 4732491K20Rik
Fam111a Tmem209 Chtf8 Jpt1 Pold4 Epm2aip1 Txlnb Bcor Lrrc28 Psmd7 Ino80 0610040F04Rik Qrich1 Gpm6a Ctdsp1 Mfsd11 Tsr2 Lin28b Bhlhe40 Clint1 Cited2 Osgin1 Snord45c Ddhd1 Ppp2cb
Smad3 Zfp143 Psmg1 Gstm5 Ehmt2 Lrrc66 Ppp1r11 Tmem102 Psmg4 Chordc1 Litaf Cfap418 Tap2 Tbk1 Impdh1 Bnip1 Garre1 Prl7b1 Dusp6 Cmas Mx1 Srrm1 Mbtd1 D330041H03Rik Siva1
Xcl1 Blm Or8c9 Zfp418 Cd52 Cdc42se2 Cdkl3 Hectd2 Bbc3 Pltp Surf1 Zfp217 Ppp2r1b Tmem140 Zfp395 Scamp4 Gata3os Dgkg Msn Aprt Setx Eef2k Gm4285 Gbp7 Cd22
Ferry3 Gm14403 Rnf168 Bcam Flvcr1 Gapdh Cldn34a Gpr158 Zfp36l1 Pigyl Polm Vmn1r39 Aspscr1 Samd1 Klf10 Snx25 Rex1bd Spi1 Smpd2 Fam13a Adrm1 Pon3 Mir210 Mybpc1 Yju2b
Marchf3 1300002E11Rik Sgtb Slc25a37 Cchcr1 Tmem87b Dbf4 Pcyox1l Kash5 Mir207 Tex54 Or2y1g Ppp1r21 Cd40 Med16 Wscd1 Kmt5a Cd38 Pacc1 Isca1 Arhgdia Mrps10 Gtf3a Atoh8 Kcnc3
Pagr1a Etv3 P2rx6 Ubald2 Mocos Exosc8 Luc7l Keap1 Ksr2 Utp4 Gm13375 Cd81 Slfnlnc Dmac2l Mir320 Eva1b Snx32 Stag1 Arrdc2 5730416F02Rik Dele1 Dtx3l Arid3a Ticam1 Sec61b
Apip 4921536K21Rik Fgd3 Mybl2 4930412C18Rik Cd69 Gck Zfand2a Agmo Calm2 Fcer2a Utp14a Ccdc77 Lrrc1 Or1j1 Abca3 BC037704 Snora52 Cdk19 Rinl Zfp426 Cbll1 Trim30a Cyp2b23 Eloc
Picalm Ube2v1 Cebpd Srrm2 Zbtb8os Arhgef4 Syt17 Psmb3 Psip1 Fscn1 Fam107b Pex39 Themis2 Fndc7 Atad1 Renbp Jakmip1 Rps11 Gypc Znhit3 Panx1 E330012B07Rik Wac 2900026A02Rik H3c11
5730420D15Rik Rad51ap1 Nup160 Lamtor4 Chd1 Eid2b Mir106b Nr2c2ap Armcx3 Pdxdc1 Midn Pip4p2 Zbtb6 Pcyt1a Slc34a3 Nfya Rph3a Cdkl5 Suox Flt3 Fbxo31 Ptdss1 Fam219a Mir761 Tax1bp1
Naxd Map4k1 Fgd4 Fus Rnf182 Oasl2 Tmem51 Mir148a Rasal1 Ttc19 Sgo1 Cbl Dnaja1 Ip6k3 Rnase4 Slc10a7 Nrm Tnfrsf26 Mir22 Mki67 Mdn1 Hmga1b Riox1 A730043L09Rik Dusp28
Eif3j1 Gaa Prss34 C230035I16Rik Lbh Mapk6 Cidec Spta1 Got1 Isg20l2 Polg Cd68 Atf6b Phlda1 Pip5k1c Yju2 Neat1 Pus10 2310005E17Rik Tmem17 Nek6 Trim39 Asf1a Nthl1 Sspo
Tusc3 Malt1 Dcbld2 Psma5 Nudt3 Rps29 Pter Snx3 Ank3 Epcam Rasal3 Rbm27 Pgap6 Cts7 Urm1 Nop2 Fas Dhrs7 Ccdc171 Cpq Zfp267 Gab3 BC031181 Dock2 Dtymk
Kdelr2 Rnf103 Tmod2 Psma7 Id2 Tomm6os Pom121 Rdm1 Psmb8 Tbc1d16 Rab30 Sirt6 Gfm1 Ift140 Rai1 Metap1 Golga1 Zfp1 Snrnp35 Letmd1 Nucb2 Mrpl13 Zfp3 Ccnl1 Aldh9a1
Psma1 Bbs12 Usp19 Mir1983 Arf6 Hprt1 Rab11a Agbl5 Gtf2h4 Gucy1a1 Tlk2 Ikbke Nlrp1b Slc11a1 Hcst Uap1l1 Vps25 Ppig Cpxm1 Slc6a8 Stx11 Tec Ewsr1 Vav1 Snai3
Tnfsf14 Mir1900 Cth Zfp93 H2-T22 Tnrc18 Slc35b2 App Stk40 Cep95 Wfdc21 Spaca9 4930453N24Rik Dmxl2 Mppe1 Atp6v0a1 Rabggtb Il15ra Rsrp1 Fchsd1 Wnt10a Mpeg1 Irf2bpl Mlh1 Ppil6
Ap1g1 Lmo4 Tmt1a 1700066M21Rik Spg11 Icam4 Clec4a1 Tpt1 Antkmt Map3k4 Sypl2 Plpp1 Mir103-2 Ddx5 Snapin Scn2a Nt5dc3 P2ry14 Ccdc142 Syne2 Scrt1 Iqsec1 Surf2 Ccr4 Ddit4l
Psma3 Noxa1 Ptpn3 Adtrp Ccdc107 B3GNT1 Polr2i Itga3 Ell3 Paf1 Cyren 1700012D01Rik Tmod3 AU019990 Herpud2 Esr1 Tlr9 Mrps16 Grpel2 Gclc Parp1 Gcn1 Arl14 A630072M18Rik Impact
Tmem147 Gzma Pfkl MARC2 Clic1 Grhl3 Snx6 Gm14325 Ptov1 Clic5 St7 Tbcb Cd209d Gtpbp1 Spr Pla2g6 Dusp1 4930577N17Rik Stambpl1 Ube3d Banf1 Lrrc15 C78339 Gja1 Gm6034
Sbf2 Dnajc12 Mlkl Gak Gm5523 Poli Pou2af1 Cfp Eef1a1 Ccdc40 Grcc10 Gns Ipcef1 Actr2 Dcaf17 Pfdn1 Nfkbie Gse1 1500015A07Rik Cox16 Csk Eif3j2 Cetn4 Rnf183 Ankrd37
Msi2 Fcf1 Aebp2 Anapc1 Gm5176 H2-Eb1 Stx5a Sod2 3110099E03Rik Zeb2os Scpep1 4930563M20Rik Timm10 Ndfip2 Acyp2 Slc30a4 Akap10 Spag9 Secisbp2 Hoxa10 Ciao3 Fam219b Jchain Prmt5 Tex10
Pkn2 Elf1 Prps1l1 A630019I02Rik Rpl8 Ctsz Clk1 Scrt2 Noc4l Eme2 Hacd3 Rad52 Slc66a3 Slc25a33 Ang6 Rgs9 Arid5a Klrb1b Rmp24 Klhl42 Gm4861 Flot1 Wbp4 Fndc3a D330050G23Rik
Zfp644 Mir3968 Mettl6 Mllt11 Vcp Uxt Serpina3f Akirin2 Nop56 Rtn4rl2 E130018N17Rik Cxcl5 Cxcl13 Ddx6 Ndufs7 Fads6 Rnf166 Mex3b Pot1b Zfp566 1700001G11Rik 4931408D14Rik Mfsd2a Cdkn2c Serpina3g
Apobr Vdac1 Rc3h1 Atp6v0c-ps2 Spdyaos Vps29 Trim37 Tmem164 Atic Syt2 Cdk5rap1 Irf2bp1 Sumf2 Bcl10 Mir3060 Acp7 Chek2 Ngly1 4930426L09Rik Vangl2 Abcf3 Rit1 1700101I11Rik Pomp 5830454E08Rik
Polr3e Zfp871 Ankrd55 Xrcc4 Arhgap35 Mir1931 Aak1 Nln Pex7 Pbld2 Dgat2l6 Fam32a Grm6 Glt28d2 Ppm1f Rab40c Tyw5 Cela1 Tk2 Slc14a1 Slc39a13 4930554C24Rik Lsm14b Cdc42se1 Ddx39b
Zhx3 Clk3 Rbm43 Pf4 Fabp7 Abca1 Gstp1 L2hgdh Gm1720 Niban3 Tbc1d21 6230400D17Rik Hscb Mpp4 Rp2 Arl5a Hmga1 Eps15 Gsta4 Tmem97 Ulk2 Spag5 Stk24 Elapor1 Smarcc2
Hapstr1 Xirp1 Dis3l Decr1 Ubb Pgp Pgpep1 Fcgr1 Med29 Cd53 Vmn1r237 Or9g4 Fra10ac1 Heatr6 Aftph Or5k8 Sgk3 Rnu11 Smug1 Slc44a1 Rtf2 Zfp14 Nab1 Adat3 Fbxo5 Acox3
P2ry12 Tmco1 Ssr3 1700001J11Rik Il34 Krtap10-20 9130209A04Rik Epdr1 Ifnlr1 Mterf3 Rnf32 Lmnb1 Atf3 Dynlt1b Polr1a Usp14 Fahd1 Adam9 Cmtm8 Tchhl1 Eef1d Vegfa Ugt1a6a Rsl24d1 Snrpc
Mcts1 Ptcd3 Hes3 Ndc80 Lrrc63 Fhip1b Tmem40 4732490B19Rik BC030307 Itfg2 Pik3c3 Gtf2f1 Casp12 Katnal1 Ppm1a Mtpap Adat2 Fbxo7 H1f7 Slc30a1 Kat6a Ttc28 Tmed1 Rb1 Eif4e
Ang Gmnc Chrac1 Wsb1 Gm16548 Ppp1r18 4930511M06Rik Or6k8 2610306M01Rik Zfp87 Rheb Cyrib Rftn1 AW495222 Kdm5a Napsa Ldb3 Extl2 Pacsin1 Frs2 Nupr1 1700072B07Rik Tomm20 Madd Leo1
Atf2 Nde1 Dab2 Mcoln2 Wdr74 Ifitm7 Brip1 Tigd5 Pdcl Cox20 Ufl1 Mxi1 Pigp Tmem50b Gadd45g Arsg Gm5577 Lsp1 Tmigd1 Ms4a1 Jpt2 Pip4p1 Xpot Fyn Anln
H2-K2 U05342 Zfp169 Olfr899 Bag2 Or2g1 Plekhm3 Ky Tmsb4x Dhx29 Stx16 Gga2 Rreb1 Zfp300 Bcap29 Pigb Depdc7 Pcdh12 Rad9b Ankle1 Vmn2r83 Lta4h Rbm45 Hspe1 Ctnna3
Ehd4 Mlip S100a10 Ubxn4 Gpbp1 Haspin Tmem26 Nufip1 Idh2 Gm8363 Sytl1 Mmp12 Ezr Pgam2 Rac2 Coq3 Srsf7 Pnpla8 Pisd Mir760 Emp1 Gm5122 Cks2 Rb1cc1 Dnajc18
Cln3 Rad21l F2r Akr1b1 AY761185 Slc30a7 5031434O11Rik Bcl2a1d 1700065D16Rik Zfand6 Nqo2 Cd79b R74862 Ss18l1 Cdsn Stim2 Cd320 Mir5131 Hectd1 Vcpkmt Mir3075 Polr1has Cxcl9 Rhob Klk5
Fancm Polr2c Eif3m Gm7367 Cebpz Ap1m1 Cstad Plbd2 Tlr3 Rpl22l1 Fam124b Setbp1 Btg2 Dennd6a Prxl2c Thumpd2 Acp2 Masp2 Trim41 Spin4 Usp10 Mapkapk3 Gm6682 Arpc5l Rab3b
Knl1 Icam5 Gabarapl1 Gm6793 Ttc1 Fis1 H3c13 Gclm Txndc9 Il6ra Zfp148 Ppm1k Cpne4 4930503B20Rik Slfn2 Mrpl1 Eif3k Trim44 Sh2d7 Rhobtb2 Snd1 Cuedc2 Atp2a3 Odad4 Or8c10
Tefm 9430069I07Rik Gpalpp1 Pigk Cmtr1 Slc38a7 Dek Ruvbl1 Ankrd40 Eaf1 Il10rb Eppk1 A930003A15Rik Gm1965 C920006O11Rik Nqo1 Prkx Tmem106a Xk Tuba1c Gm4278 Trim40 Rufy1 Polr3d Mir93
Lysmd2 Lrrk1 Stub1 Dnase1l3 Golm1 Zfand5 Pbk Shld2 Ryr3 Gpr171 Slc22a15 4930404I05Rik Msh6 Camk2a Acp6 9530026F06Rik Ppp1r10 Ttc39c Pnrc2 Casp7 1500009L16Rik Kif27 Dnm2 Ttpal Hmg20a
Adgrg5 Golm2 Parp3 Dok1 Oxsm Psmb9 Hemk1 Chaserr Cep120 Ash2l Snx2 Rnf34 Gnat1 AV051173 Tob2 Tmem14c Zfp939 Eif4e2 Arhgap12 Kctd11 Fbxo2 Acvr2a Fam13b Zkscan1 Erbin
Cdh7 Lratd1 Arsj Alg5 4930540M03Rik Etv5 B230208H11Rik H2bc14 Pcp4 Cxcl10 Slc25a31 Birc5 Lims1 Bptf Upf3b Gm19510 H3c6 Btbd19 Rmrp Gm13483 Pgrmc2 Kdm4b Mettl16 Entpd1 Gbp3
Irf1 Egln2 Haao Sord Tatdn3 Bahd1 Spata13 Nod2 Aim2 Eno3 Chpf2 Slc39a4 Mpnd Cnih3 Pierce2 Anxa7 Acbd3 Tcf19 Rnf115 4632427E13Rik Notch1 Kcnk10 Tceal9 Rplp2 Pde8a
Igfbp2 Cd180 Tmem222 Gm19897 Palm Plekhh3 Hspd1 Ing3 Phyh Mgat4c Fkbp7 Ibtk Atp1b1 Mnt Scarb2 Rbl2 Stat1 H1f10 Zhx2 Nuf2 Srsf2 Cnpy1 Mnd1 Nek9 A130010J15Rik
Angptl4 2310061I04Rik Sgcb Zswim7 Ssbp4 Cd209b Lrp11 Pxn Pcbp1 Psmc3 Il12rb2 Chuk 6530411M01Rik Sav1 Tug1 Gm5177 Gdi1 Eif5b Prkcb Zc3h12a Pctp Smim20 Tpm4 Polr1h Slain1
Cox6a1 G730013B05Rik Gls2 Ccdc88c ORF61 Manf Dclre1c 1700017G19Rik Ccer2 Tmem167 Dvl3 Mir3086 E2f1 Commd9 Plcg2 Osbpl1a Cul5 Cntnap1 Mir142 Zfp825 Tas1r1 Tex19.2 F5 Eogt Rap1b
Mrpl53 Dmpk Eef1akmt2 Klk4 Etohd2 Dleu2 Tpbg Mir212 Ccdc180 Ifi205 Kctd12 Faim Ly75 Sik1 Abcf1 Snx13 4930555B11Rik Gm6634 Asb12 Pdgfra Ppp6r3 Rrp1 Tle3 Plscr1 Igf1
Serinc3 Dnai1 Adam10 Pdgfc Ncoa7 Mink1 Nhsl3 Fbxl12os Trim12c Gtf2h2 Fam3c Nxpe3 Gstm4 Psmc3ip Aox1 Cdh5 Milr1 Slc7a9 Plekhm1 1700007L15Rik Arap2 Iqgap3 Tmem243 Igfals Fabp9
Irgc 4921524J17Rik Eng Gm10433 4930578M01Rik Tmem51os1 Tlnrd1 1700027J07Rik Kctd20 Cass4 Pla2g10os Ccdc116 Ube2e2 Parp16 Gimap5 Dok3 Chmp2a 3300005D01Rik Abcb6 Exoc4 Ccdc175 Morc2a 8030423F21Rik 4933406I18Rik Nrros
Il21 Gm20125 Aff1 Ebi3 Skida1 Lpo Tbc1d31 BC028528 Zfp963 5031425F14Rik Stradb Slc40a1 2310034O05Rik Snx8 Gcdh Rhog Ttc27 Dusp8 Zfp91 Ncor2 Dhx30 Fgf9 B3gnt2 Tnfsf10 Prkcg
Meiob Nsl1 Dennd4b Rasgrp3 Mrm3 C330013E15Rik Hivep1 Syce1l Mynn Etv4 Mapk9 Crim1 Ctnnd1 Tirap Cirsr Fdps Secisbp2l Ythdf2 Blnk Mta2 Phf21b Pigs 2300009A05Rik Eml6 Dtd1
Sacm1l Mvb12b Tmem179 Lrmda Alkbh2 Pla2g2c Mettl25b AI314180 Susd2 Hars2 Ftl1 Slco5a1 Cab39l Ccnh Ube2e1 Ccpg1 Numbl Dhrs13 Rab9 Foxp4 Mtmr4 Cnpy3 Or51b6b Hpgds E2f6
Synj1 Apcs Pmpca A930005H10Rik Sema4c Cox5a Sros1 Haus4 Fbxl19 Tmem175 Zfp740 Ctr9 Cdkl4 Slc16a1 Ndufa12 Spp1 Tnni2 Zmynd8 Slc25a10 Gnai2 Otulinl Sltm Traf3ip3 Tcf4 As3mt
Vangl1 Reep5 Rrm2 Optn Selenop Lamc1 Clrn2 Srp14 Borcs6 Snord17 Or4x6 Glud1 Blvra Or6c8 Zfp516 H2-Eb2 Ccdc80 Dennd1b Fam168a Trerf1 Mzb1 Gm11240 Glo1 Or4c52 Rbmxl1
Rbm47 Chst3 Brd2 Cd37 Fbxo30 Sec24d Btnl1 Ubc Gsr Sh2d1b1 Ucn Gm17801 Pabpc1 Dusp14 Ehd3 Il15 Sac3d1 Nos2 Med19 Scrn3 Anapc5 Psme2 Polg2 Dcaf1 Lpcat4
Tmem37 Hnrnpa3 1810014B01Rik Commd7 6430706D22Rik Atr Gtf2a1 Polr3c Zbtb18 Pld2 Copb2 Glipr1 Armcx5 Cpsf6 Calcrl Vat1 Mirt1 Scarna2 Macroh2a1 Birc3 Slc17a5 Trub1 Pigv Vaultrc5 Tmem231
Lrrc32 Mir1894 Cldn4 Gm5833 Inf2 Zmiz1 Ets1 Golga4 Ap2b1 Emc7 Glyat Fos 5730405O15Rik Snhg15 Tmem126a 4933433G15Rik Rsbn1l Txn1 Gas5 Myh13 Plekhg2 Washc4 Vps18 Polr3g Dimt1
Sec16b Hfe Drc8 Gm16897 Mamstr Snx10 Tacc2 Gpat4 Cdk14 Rnps1 9330111N05Rik Vars1 Bmerb1 P2rx4 Tyro3 Ugt1a5 Zfp811 Ghitm Itgal Telo2 Eif4ebp1 Ypel2 Lpar1 Zfp13 Zdhhc8
Lgr4 Mir1953 Gm5431 Gnpda1 Egln1 P2ry13 Ugt1a7c Tubb5 Ube2a Gm10549 Gramd1a Slc38a9 Zfp407 Birc6 Mir9-2 Ep300 Ccdc122 Pmepa1 Ctnnal1 Ifit1 Agfg1 Tmem100 Alyref2 Faf1 Slc36a1os
Rhoq Mir5098 Tbc1d5 Ssmem1 Msantd2 Plekhb1 Lasp1 Nr1d1 Adam1b Ebp Lacc1 4930542C21Rik Klhdc2 Pkp3 Znrf3 2610206C17Rik Bbln H2-DMb2 Mbnl2 Prkag2 H4c8 Gpm6b Efhd2 Lrp8 Mcm5
Rps19bp1 Eif3d Snrnp70 Slfn8 Hnrnpf Mir3100 Zfp318 C030034I22Rik Jade2 Sesn3 Zfp52 Gna15 Ttc3 4930546K05Rik Niban1 2310068J16Rik Hsp90ab1 Srd5a3 Sec22b Tnf Shc4 Trak2 Dnajc13 Alkbh5 Agrp
1700052K11Rik Pepd T2 Csn3 Ndufaf7 Chek1 1500012K07Rik Pmf1 Trim25 Bltp1 Clpp Abi3bp Ctxn3 Ptges3 Zfp160 Twf2 Cd2ap Slc25a45 Pinx1 Pla2g10 Crygs F9 Rab5if Wdr41 Prkn
Gm11110 Thbs3 Elp5 Mmp10 Il2ra 0610039K10Rik Naa30 Tspan3 Acy1 Hmox1 Sec24c Arhgef28 Shfl Nfkbia Mir181a-2 Hnrnph3 Snora2b AI607873 Cdc42ep3 Edrf1 B3galt4 Ifngr1 Dph5 Glyctk Pigbos1
Hars1 Tasor Hsd17b12 Tlr4 Mstn Grxcr1 H2ac20 Spib Ier3 Gpr65 Ilf2 Kansl1l Srl Psmc5 Akr1b10 C1galt1c1 Mtbp Dock8 Mir1956 Scarb1 Fgd2 Mapk8ip2 Zswim4 Wrn Tnfrsf8
Gm19689 Mir1981 Pamr1 Atp6ap2 Tiparp Ube2e3 Csnk2a1 Snhg5 Epn1 AI118078 Pde3b Lta Trp53cor1 Ap3m1 Nf2 Pdk3 Steep1 Zdhhc21 Slc43a1 Pax9
